Relations of Homo sapiens EIF4EBP3 in MSigDB transcription factor motif sets, through Pathway Commons

EIF4EBP3 has its expression controlled by LEF1; NF1.